PMC4636226-pone.0141171.s004.xls-Genes Down mRNA-Unnamed 22
Homo sapiens, Enrichr library Rummagene signatures

Study: PMC4636226
Set type: gene sets mined from supplementary tables of open-access papers
Resource: https://rummagene.com/

Labelled down (296):
MAPK8IP3 FNBP4 ZNF274 EIF5 MEF2D SLC12A7 ZBTB17 GMEB2 PRP4K DUSP5 TENT5C THRA AMPD2 SLA FTH1 UHRF2 NR4A1 TUT4 HIP1R GPR183 JUND GADD45A GABARAPL3 RAB11FIP4 CDKN1A
JOSD1 CHD1 SLC7A5 MTFP1 CCNT1 ABCF3 SFI1 DHRS3 GTPBP1 SLC8B1 ZFP36 RABGGTA MUTYH QRICH1 PLA2G6 SRSF6 FAM193B SQSTM1 ZPR1 GET4 FRYL TNRC18 CLASRP PPAN ZC3H18
RNF125 CCR4 CSRNP1 FRAT1 SC5D ZC3H12D MAN2C1 BMAL1 PIK3R1 TNFRSF10D ATP2B1 LFNG SELENOO CD5 DHX38 TRAF1 DGKD RSRC2 WDR74 THRAP3 HLA-DQA2 PGRMC2 ZFYVE27 TUBA4A JMJD6
YJU2B HNRNPH1 ATXN7 KANSL2 PDP1 CRY2 CCNL2 PIK3CD RGS1 AP1G1 TUBGCP6 PDE4D PIP4P1 SLC2A14 EIF2B5 TFIP11 PPAN-P2RY11 PHF3 PHF12 AHCTF1 PPP1R16B DBF4 CLK4 TAMALIN BRD1
SLC12A6 DHX36 SOCS3 ZC3H12A CXCR4 CORO7 XAB2 RBM38 DUSP2 OSER1 TGIF1 IFRD1 METRNL CXCR3 BCL3 ACIN1 HLA-DQB1 NLRP1 TIPARP DDX56 COG1 FOSL2 MYO15B OSM SART3
RBM5 COG3 TNFRSF10C GPR132 SRSF11 OGA SLC16A3 SUPV3L1 TNFRSF10A TRMU ARFGAP1 SIK1 USP11 AKAP8 PIM3 FASN ATG16L1 GADD45B MTMR6 GSPT1 EEIG1 DUS3L WHAMM CREBBP THAP7
PLEKHA2 IRS2 IFNGR1 PLCD1 ARIH1 LMBR1L BCL9L S1PR1 SREK1 MFSD11 REXO1 IQSEC1 FHIP2B SLC2A3 SETD1B GPR18 CLK1 YPEL5 PHRF1 ACSL3 CDK10 TMEM63A EZR SYAP1 KLF16
MIDN FCER1A FURIN GABARAPL1 GIGYF2 CSNK1D TXNRD2 EDC4 PFKFB3 RHOT2 ATG9A CCR7 PTGER4 NAXD PGAP6 RBM39 WDR48 KMT2D SFXN1 WDR33 KDM3B TRABD ATP13A1 HLA-DQA1 COQ8A
ANAPC2 SPPL2B PWP2 CHD2 NFE2L2 DCAF8 CHERP CCNL1 LUC7L FZR1 KHNYN TP53BP2 ABCG1 ARHGEF18 SIK3 SAMSN1 TOE1 PDE4B EIF2AK3 TNFRSF25 MAFK ARID5A CDK16 PER1 TNFRSF10B
TECR FAM177A1 FLYWCH1 VPS37B CDK11B SELENOK SRSF7 NR4A2 ZSCAN18 KDM2A RGCC ARHGEF7 PGGHG ANKRD12 FAM76B POLR3E MAP2K7 NFRKB PPP1CB JUN MEPCE SLC5A6 SRRM1 RAB30 RNF166
EML4 ATG4D TMEM259 PRPF38B CDK11A SERINC5 CD83 GTF3C1 SRRM2 ARRDC2 SOCS1 PLK3 NDST2 ICOS MED17 RAB8B HSPA9 MAP3K8 KDM6B CRNKL1 PRRC2C IL11RA SEC14L2 BACH2 NR1H2
SREBF1 TNFAIP3 ABCA7 UPF1 USP36 BHLHE40 ZBTB7A LRIG1 DPH1 TBC1D10A LYPD3 NFKB2 CFD RELA JMJD1C CREM SMAD7 SBNO2 RGS2 CEMIP2 HLA-DQB2
